vinyl chloride
Homo sapiens, Harmonizome dataset GAD Gene-Disease Associations

Set type: disease
Association: gene-disease associations curated from genetic association studies
Measurement: genetic association by data aggregation from genome-wide association and other genetic association studies

Genes (7):
- GSTM1 (glutathione S-transferase mu 1)
- GSTT1 (glutathione S-transferase theta 1)
- GSTP1 (glutathione S-transferase pi 1)
- CYP1A1 (cytochrome P450 family 1 subfamily A member 1)
- ALDH2 (aldehyde dehydrogenase 2 family member)
- UGT1A6 (UDP glucuronosyltransferase family 1 member A6)
- CYP2E1 (cytochrome P450 family 2 subfamily E member 1)
